Relations of Homo sapiens EXD3 in MSigDB transcription factor motif sets, through Pathway Commons

EXD3 has its expression controlled by HNF4A.